Gene list: elite rowing
Species: Homo sapiens
Database: Harmonizome dataset GAD Gene-Disease Associations
Description: disease cluster belonging to disease group other (Genetic Association Database)
Set type: disease
Association: gene-disease associations curated from genetic association studies
Measurement: genetic association by data aggregation from genome-wide association and other genetic association studies

Genes (7):
ACE, ACTN3, AMPD1, CKM, HFE, MSTN, PPARGC1A
